# negative regulation of ceramide biosynthetic process

Organism: Rattus norvegicus
Source: Gene Ontology annotations
Aspect: biological process
Evidence codes: ISO sequence orthology; ISS sequence or structural similarity

Any process that stops, prevents or reduces the frequency, rate or extent of a ceramide biosynthetic process.

Genes annotated directly (4):
- Ormdl1 (ORMDL sphingolipid biosynthesis regulator 1): acts upstream of or within, ISO
- Ormdl2 (ORMDL sphingolipid biosynthesis regulator 2): acts upstream of or within, ISO
- Ormdl3 (ORMDL sphingolipid biosynthesis regulator 3): acts upstream of or within, ISO
- Sphk1 (sphingosine kinase 1): involved in, ISS; ISO

Identifier: GO:1900060
Synonyms: down regulation of ceramide anabolism; down regulation of ceramide biosynthesis; down regulation of ceramide formation; down regulation of ceramide synthesis; down-regulation of ceramide anabolism; down-regulation of ceramide biosynthesis
Parent terms: is a negative regulation of sphingolipid biosynthetic process; is a regulation of ceramide biosynthetic process
Regulates: negatively regulates ceramide biosynthetic process
